# STAT1

Organism: Homo sapiens
Source: miEAA, TransmiR Transcription factors precursor

microRNAs (922):
hsa-let-7a-2, hsa-let-7a-5p, hsa-let-7c, hsa-let-7e, hsa-let-7f-2, hsa-let-7g, hsa-let-7i, hsa-mir-100, hsa-mir-101-1, hsa-mir-101-2, hsa-mir-10392, hsa-mir-10393, hsa-mir-10394, hsa-mir-10395, hsa-mir-10396a, hsa-mir-10397, hsa-mir-10398, hsa-mir-10399, hsa-mir-103a-1, hsa-mir-103a-2, hsa-mir-10400, hsa-mir-10522, hsa-mir-10523, hsa-mir-10525, hsa-mir-10526,
hsa-mir-106b, hsa-mir-10a, hsa-mir-11401, hsa-mir-1178, hsa-mir-1180, hsa-mir-1181, hsa-mir-1183, hsa-mir-1184-1, hsa-mir-1200, hsa-mir-1207, hsa-mir-1208, hsa-mir-12114, hsa-mir-12117, hsa-mir-12119, hsa-mir-12122, hsa-mir-12124, hsa-mir-12125, hsa-mir-12127, hsa-mir-12130, hsa-mir-12133, hsa-mir-12136, hsa-mir-1225, hsa-mir-1226, hsa-mir-1227, hsa-mir-1228,
hsa-mir-1229, hsa-mir-1234, hsa-mir-1236, hsa-mir-1237, hsa-mir-124-3, hsa-mir-1244-1, hsa-mir-1248, hsa-mir-1249, hsa-mir-1253, hsa-mir-1255a, hsa-mir-1255b-2, hsa-mir-125a, hsa-mir-125b-1, hsa-mir-125b-2, hsa-mir-1260b, hsa-mir-1262, hsa-mir-1271, hsa-mir-1273c, hsa-mir-1273h, hsa-mir-1276, hsa-mir-1277, hsa-mir-1278, hsa-mir-128-1, hsa-mir-1281, hsa-mir-1282,
hsa-mir-1284, hsa-mir-1285-1, hsa-mir-1288, hsa-mir-1289-1, hsa-mir-1290, hsa-mir-1291, hsa-mir-1292, hsa-mir-1293, hsa-mir-1294, hsa-mir-1296, hsa-mir-1301, hsa-mir-1302-10, hsa-mir-1302-11, hsa-mir-1302-2, hsa-mir-1302-3, hsa-mir-1302-5, hsa-mir-1302-8, hsa-mir-1303, hsa-mir-1304, hsa-mir-1306, hsa-mir-1307, hsa-mir-132, hsa-mir-1322, hsa-mir-1343, hsa-mir-137,
hsa-mir-139, hsa-mir-140, hsa-mir-141, hsa-mir-142, hsa-mir-146a, hsa-mir-146b, hsa-mir-147b, hsa-mir-148b, hsa-mir-151a, hsa-mir-152, hsa-mir-153-1, hsa-mir-1537, hsa-mir-1538, hsa-mir-1539, hsa-mir-155, hsa-mir-15a, hsa-mir-15b, hsa-mir-16-1, hsa-mir-16-2, hsa-mir-17, hsa-mir-181c, hsa-mir-181d, hsa-mir-1825, hsa-mir-1843, hsa-mir-186,
hsa-mir-188, hsa-mir-18a, hsa-mir-1908, hsa-mir-1909, hsa-mir-190a, hsa-mir-191, hsa-mir-1913, hsa-mir-1914, hsa-mir-1915, hsa-mir-192, hsa-mir-193a, hsa-mir-194-2, hsa-mir-195, hsa-mir-196b, hsa-mir-1972-1, hsa-mir-1976, hsa-mir-19a, hsa-mir-19b-1, hsa-mir-200c, hsa-mir-20a, hsa-mir-21, hsa-mir-2110, hsa-mir-2116, hsa-mir-212, hsa-mir-216a,
hsa-mir-219a-1, hsa-mir-22, hsa-mir-221, hsa-mir-222, hsa-mir-223, hsa-mir-2276, hsa-mir-2277, hsa-mir-2278, hsa-mir-2355, hsa-mir-23a, hsa-mir-23b, hsa-mir-24-1, hsa-mir-24-2, hsa-mir-2467, hsa-mir-25, hsa-mir-2682, hsa-mir-26a-1, hsa-mir-26a-2, hsa-mir-26b, hsa-mir-27a, hsa-mir-27b, hsa-mir-28, hsa-mir-2861, hsa-mir-2909, hsa-mir-29a,
hsa-mir-29b-1, hsa-mir-29b-2, hsa-mir-29c, hsa-mir-301a, hsa-mir-3064, hsa-mir-30b, hsa-mir-30c-1, hsa-mir-30d, hsa-mir-30e, hsa-mir-3115, hsa-mir-3121, hsa-mir-3122, hsa-mir-3124, hsa-mir-3126, hsa-mir-3127, hsa-mir-3128, hsa-mir-3130-2, hsa-mir-3131, hsa-mir-3133, hsa-mir-3134, hsa-mir-3135a, hsa-mir-3136, hsa-mir-3137, hsa-mir-3138, hsa-mir-3139,
hsa-mir-3140, hsa-mir-3142, hsa-mir-3143, hsa-mir-3145, hsa-mir-3146, hsa-mir-3150a, hsa-mir-3150b, hsa-mir-3153, hsa-mir-3155a, hsa-mir-3155b, hsa-mir-3157, hsa-mir-3158-1, hsa-mir-3159, hsa-mir-3160-1, hsa-mir-3162, hsa-mir-3163, hsa-mir-3164, hsa-mir-3165, hsa-mir-3166, hsa-mir-3173, hsa-mir-3174, hsa-mir-3175, hsa-mir-3177, hsa-mir-3178, hsa-mir-3179-1,
hsa-mir-3179-4, hsa-mir-3180-1, hsa-mir-3180-2, hsa-mir-3180-3, hsa-mir-3180-4, hsa-mir-3180-5, hsa-mir-3181, hsa-mir-3183, hsa-mir-3184, hsa-mir-3188, hsa-mir-3190, hsa-mir-3191, hsa-mir-3192, hsa-mir-3196, hsa-mir-3198-1, hsa-mir-3198-2, hsa-mir-3199-2, hsa-mir-32, hsa-mir-3202-1, hsa-mir-3202-2, hsa-mir-320a, hsa-mir-320b-2, hsa-mir-320c-1, hsa-mir-320e, hsa-mir-324,
hsa-mir-326, hsa-mir-330, hsa-mir-335, hsa-mir-339, hsa-mir-33a, hsa-mir-33b, hsa-mir-340, hsa-mir-342, hsa-mir-345, hsa-mir-34a, hsa-mir-3605, hsa-mir-3609, hsa-mir-361, hsa-mir-3610, hsa-mir-3611, hsa-mir-3613, hsa-mir-3614, hsa-mir-3615, hsa-mir-3618, hsa-mir-362, hsa-mir-3620, hsa-mir-3648-2, hsa-mir-3649, hsa-mir-3651, hsa-mir-3652,
hsa-mir-3654, hsa-mir-3655, hsa-mir-3657, hsa-mir-3658, hsa-mir-3660, hsa-mir-3661, hsa-mir-3662, hsa-mir-3663, hsa-mir-3667, hsa-mir-3671, hsa-mir-3677, hsa-mir-3678, hsa-mir-3680-1, hsa-mir-3680-2, hsa-mir-3684, hsa-mir-3688-2, hsa-mir-3689a, hsa-mir-3689b, hsa-mir-3689c, hsa-mir-3689d-1, hsa-mir-3689d-2, hsa-mir-3689e, hsa-mir-3689f, hsa-mir-3690-1, hsa-mir-3690-2,
hsa-mir-3691, hsa-mir-3692, hsa-mir-3714, hsa-mir-374a, hsa-mir-378a, hsa-mir-378d-2, hsa-mir-378e, hsa-mir-378j, hsa-mir-3908, hsa-mir-3909, hsa-mir-3910-2, hsa-mir-3912, hsa-mir-3913-1, hsa-mir-3913-2, hsa-mir-3916, hsa-mir-3922, hsa-mir-3925, hsa-mir-3926-1, hsa-mir-3928, hsa-mir-3935, hsa-mir-3939, hsa-mir-3940, hsa-mir-3941, hsa-mir-3942, hsa-mir-3943,
hsa-mir-3944, hsa-mir-3945, hsa-mir-3960, hsa-mir-3972, hsa-mir-3973, hsa-mir-3978, hsa-mir-423, hsa-mir-425, hsa-mir-4256, hsa-mir-4257, hsa-mir-4258, hsa-mir-4260, hsa-mir-4263, hsa-mir-4269, hsa-mir-4270, hsa-mir-4278, hsa-mir-4285, hsa-mir-4290, hsa-mir-4295, hsa-mir-4296, hsa-mir-4298, hsa-mir-4306, hsa-mir-4308, hsa-mir-4310, hsa-mir-4312,
hsa-mir-4315-1, hsa-mir-4315-2, hsa-mir-4317, hsa-mir-4322, hsa-mir-4323, hsa-mir-4326, hsa-mir-4420, hsa-mir-4422, hsa-mir-4424, hsa-mir-4425, hsa-mir-4434, hsa-mir-4435-1, hsa-mir-4435-2, hsa-mir-4439, hsa-mir-4440, hsa-mir-4441, hsa-mir-4442, hsa-mir-4444-1, hsa-mir-4448, hsa-mir-4449, hsa-mir-4451, hsa-mir-4453, hsa-mir-4458, hsa-mir-4467, hsa-mir-4469,
hsa-mir-4470, hsa-mir-4471, hsa-mir-4478, hsa-mir-4479, hsa-mir-4480, hsa-mir-4482, hsa-mir-4485, hsa-mir-4487, hsa-mir-4489, hsa-mir-4492, hsa-mir-4493, hsa-mir-4496, hsa-mir-4498, hsa-mir-4499, hsa-mir-4500, hsa-mir-4503, hsa-mir-4504, hsa-mir-4505, hsa-mir-4506, hsa-mir-4508, hsa-mir-4511, hsa-mir-4512, hsa-mir-4513, hsa-mir-4514, hsa-mir-4515,
hsa-mir-4517, hsa-mir-4518, hsa-mir-4519, hsa-mir-4520-2, hsa-mir-4521, hsa-mir-4522, hsa-mir-4523, hsa-mir-4524a, hsa-mir-4524b, hsa-mir-4526, hsa-mir-4529, hsa-mir-4530, hsa-mir-4531, hsa-mir-4534, hsa-mir-4536-1, hsa-mir-4536-2, hsa-mir-454, hsa-mir-455, hsa-mir-4633, hsa-mir-4635, hsa-mir-4638, hsa-mir-4639, hsa-mir-4640, hsa-mir-4641, hsa-mir-4642,
hsa-mir-4644, hsa-mir-4645, hsa-mir-4646, hsa-mir-4647, hsa-mir-4648, hsa-mir-4651, hsa-mir-4653, hsa-mir-4655, hsa-mir-4657, hsa-mir-4658, hsa-mir-4659a, hsa-mir-4659b, hsa-mir-4660, hsa-mir-4663, hsa-mir-4665, hsa-mir-4666a, hsa-mir-4667, hsa-mir-4668, hsa-mir-4669, hsa-mir-4671, hsa-mir-4672, hsa-mir-4673, hsa-mir-4674, hsa-mir-4677, hsa-mir-4680,
hsa-mir-4681, hsa-mir-4684, hsa-mir-4685, hsa-mir-4687, hsa-mir-4688, hsa-mir-4690, hsa-mir-4695, hsa-mir-4706, hsa-mir-4707, hsa-mir-4709, hsa-mir-4710, hsa-mir-4712, hsa-mir-4714, hsa-mir-4715, hsa-mir-4716, hsa-mir-4720, hsa-mir-4721, hsa-mir-4722, hsa-mir-4723, hsa-mir-4726, hsa-mir-4727, hsa-mir-4728, hsa-mir-4729, hsa-mir-4730, hsa-mir-4733,
hsa-mir-4734, hsa-mir-4736, hsa-mir-4738, hsa-mir-4740, hsa-mir-4741, hsa-mir-4742, hsa-mir-4743, hsa-mir-4744, hsa-mir-4745, hsa-mir-4748, hsa-mir-4749, hsa-mir-4750, hsa-mir-4751, hsa-mir-4752, hsa-mir-4753, hsa-mir-4754, hsa-mir-4755, hsa-mir-4757, hsa-mir-4761, hsa-mir-4762, hsa-mir-4765, hsa-mir-4766, hsa-mir-4769, hsa-mir-4771-2, hsa-mir-4773-1,
hsa-mir-4774, hsa-mir-4775, hsa-mir-4777, hsa-mir-4779, hsa-mir-4781, hsa-mir-4782, hsa-mir-4784, hsa-mir-4785, hsa-mir-4786, hsa-mir-4793, hsa-mir-4795, hsa-mir-4796, hsa-mir-4797, hsa-mir-4799, hsa-mir-4800, hsa-mir-4802, hsa-mir-4804, hsa-mir-483, hsa-mir-484, hsa-mir-486-1, hsa-mir-491, hsa-mir-492, hsa-mir-497, hsa-mir-499a, hsa-mir-5000,
hsa-mir-5001, hsa-mir-5004, hsa-mir-5006, hsa-mir-5009, hsa-mir-500a, hsa-mir-500b, hsa-mir-501, hsa-mir-5010, hsa-mir-502, hsa-mir-5047, hsa-mir-505, hsa-mir-5087, hsa-mir-5088, hsa-mir-5089, hsa-mir-5090, hsa-mir-5091, hsa-mir-5092, hsa-mir-5093, hsa-mir-5094, hsa-mir-511, hsa-mir-5187, hsa-mir-5188, hsa-mir-5190, hsa-mir-5191, hsa-mir-5193,
hsa-mir-5194, hsa-mir-5196, hsa-mir-521-1, hsa-mir-522, hsa-mir-532, hsa-mir-544b, hsa-mir-545, hsa-mir-548a-3, hsa-mir-548aa-2, hsa-mir-548ac, hsa-mir-548al, hsa-mir-548aq, hsa-mir-548ar, hsa-mir-548at, hsa-mir-548au, hsa-mir-548aw, hsa-mir-548ax, hsa-mir-548ay, hsa-mir-548bb, hsa-mir-548c, hsa-mir-548d-1, hsa-mir-548d-2, hsa-mir-548e, hsa-mir-548h-2, hsa-mir-548k,
hsa-mir-548l, hsa-mir-548n, hsa-mir-548o-2, hsa-mir-548p, hsa-mir-548s, hsa-mir-548u, hsa-mir-548v, hsa-mir-548z, hsa-mir-550a-1, hsa-mir-550a-2, hsa-mir-550a-3, hsa-mir-553, hsa-mir-554, hsa-mir-555, hsa-mir-5571, hsa-mir-558, hsa-mir-5581, hsa-mir-5582, hsa-mir-5585, hsa-mir-5586, hsa-mir-5588, hsa-mir-562, hsa-mir-564, hsa-mir-568, hsa-mir-5684,
hsa-mir-5687, hsa-mir-569, hsa-mir-5690, hsa-mir-5692c-2, hsa-mir-5695, hsa-mir-5696, hsa-mir-5697, hsa-mir-5703, hsa-mir-5706, hsa-mir-5708, hsa-mir-571, hsa-mir-576, hsa-mir-5787, hsa-mir-579, hsa-mir-580, hsa-mir-581, hsa-mir-583, hsa-mir-586, hsa-mir-588, hsa-mir-589, hsa-mir-590, hsa-mir-591, hsa-mir-593, hsa-mir-597, hsa-mir-598,
hsa-mir-601, hsa-mir-604, hsa-mir-606, hsa-mir-6068, hsa-mir-607, hsa-mir-6070, hsa-mir-6075, hsa-mir-6076, hsa-mir-6077, hsa-mir-6079, hsa-mir-6080, hsa-mir-6081, hsa-mir-6084, hsa-mir-6089-1, hsa-mir-6089-2, hsa-mir-609, hsa-mir-6090, hsa-mir-611, hsa-mir-612, hsa-mir-6124, hsa-mir-6125, hsa-mir-6127, hsa-mir-613, hsa-mir-6133, hsa-mir-614,
hsa-mir-616, hsa-mir-6165, hsa-mir-619, hsa-mir-620, hsa-mir-621, hsa-mir-623, hsa-mir-624, hsa-mir-625, hsa-mir-626, hsa-mir-627, hsa-mir-628, hsa-mir-629, hsa-mir-630, hsa-mir-632, hsa-mir-635, hsa-mir-636, hsa-mir-637, hsa-mir-638, hsa-mir-639, hsa-mir-640, hsa-mir-641, hsa-mir-643, hsa-mir-644a, hsa-mir-647, hsa-mir-6501,
hsa-mir-6502, hsa-mir-6503, hsa-mir-6505, hsa-mir-6506, hsa-mir-6508, hsa-mir-6509, hsa-mir-6511a-1, hsa-mir-6511b-1, hsa-mir-6512, hsa-mir-6513, hsa-mir-6514, hsa-mir-6515, hsa-mir-6516, hsa-mir-652, hsa-mir-6529, hsa-mir-658, hsa-mir-659, hsa-mir-660, hsa-mir-661, hsa-mir-663a, hsa-mir-664a, hsa-mir-664b, hsa-mir-671, hsa-mir-6717, hsa-mir-6718,
hsa-mir-6719, hsa-mir-6721, hsa-mir-6726, hsa-mir-6728, hsa-mir-6729, hsa-mir-6730, hsa-mir-6731, hsa-mir-6732, hsa-mir-6733, hsa-mir-6734, hsa-mir-6735, hsa-mir-6736, hsa-mir-6737, hsa-mir-6738, hsa-mir-6739, hsa-mir-6740, hsa-mir-6741, hsa-mir-6742, hsa-mir-6743, hsa-mir-6747, hsa-mir-6748, hsa-mir-6749, hsa-mir-6750, hsa-mir-6751, hsa-mir-6752,
hsa-mir-6753, hsa-mir-6754, hsa-mir-6755, hsa-mir-6758, hsa-mir-6759, hsa-mir-6761, hsa-mir-6762, hsa-mir-6763, hsa-mir-6764, hsa-mir-6766, hsa-mir-6768, hsa-mir-6769a, hsa-mir-6769b, hsa-mir-6770-1, hsa-mir-6770-3, hsa-mir-6771, hsa-mir-6772, hsa-mir-6773, hsa-mir-6774, hsa-mir-6775, hsa-mir-6776, hsa-mir-6777, hsa-mir-6778, hsa-mir-6779, hsa-mir-6780b,
hsa-mir-6781, hsa-mir-6782, hsa-mir-6783, hsa-mir-6784, hsa-mir-6785, hsa-mir-6786, hsa-mir-6787, hsa-mir-6789, hsa-mir-6790, hsa-mir-6791, hsa-mir-6793, hsa-mir-6794, hsa-mir-6796, hsa-mir-6797, hsa-mir-6798, hsa-mir-6799, hsa-mir-6800, hsa-mir-6801, hsa-mir-6802, hsa-mir-6803, hsa-mir-6804, hsa-mir-6805, hsa-mir-6806, hsa-mir-6807, hsa-mir-6809,
hsa-mir-6810, hsa-mir-6812, hsa-mir-6813, hsa-mir-6815, hsa-mir-6816, hsa-mir-6817, hsa-mir-6818, hsa-mir-6819, hsa-mir-6820, hsa-mir-6821, hsa-mir-6822, hsa-mir-6823, hsa-mir-6824, hsa-mir-6825, hsa-mir-6826, hsa-mir-6829, hsa-mir-6831, hsa-mir-6832, hsa-mir-6833, hsa-mir-6834, hsa-mir-6835, hsa-mir-6836, hsa-mir-6837, hsa-mir-6838, hsa-mir-6839,
hsa-mir-6840, hsa-mir-6842, hsa-mir-6844, hsa-mir-6846, hsa-mir-6847, hsa-mir-6848, hsa-mir-6849, hsa-mir-6850, hsa-mir-6851, hsa-mir-6852, hsa-mir-6853, hsa-mir-6854, hsa-mir-6855, hsa-mir-6856, hsa-mir-6857, hsa-mir-6859-1, hsa-mir-6859-3, hsa-mir-6860, hsa-mir-6861, hsa-mir-6862-1, hsa-mir-6862-2, hsa-mir-6864, hsa-mir-6865, hsa-mir-6866, hsa-mir-6867,
hsa-mir-6868, hsa-mir-6869, hsa-mir-6872, hsa-mir-6873, hsa-mir-6874, hsa-mir-6876, hsa-mir-6877, hsa-mir-6878, hsa-mir-6879, hsa-mir-6880, hsa-mir-6881, hsa-mir-6882, hsa-mir-6883, hsa-mir-6884, hsa-mir-6885, hsa-mir-6886, hsa-mir-6887, hsa-mir-6888, hsa-mir-6889, hsa-mir-6890, hsa-mir-6891, hsa-mir-6892, hsa-mir-6893, hsa-mir-6894, hsa-mir-6895,
hsa-mir-7-1, hsa-mir-7-3, hsa-mir-7106, hsa-mir-7107, hsa-mir-7109, hsa-mir-7110, hsa-mir-7111, hsa-mir-7114, hsa-mir-7150, hsa-mir-7161, hsa-mir-718, hsa-mir-744, hsa-mir-760, hsa-mir-761, hsa-mir-762, hsa-mir-765, hsa-mir-766, hsa-mir-770, hsa-mir-7702, hsa-mir-7703, hsa-mir-7705, hsa-mir-7845, hsa-mir-7847, hsa-mir-7848, hsa-mir-7850,
hsa-mir-7851, hsa-mir-7852, hsa-mir-7856, hsa-mir-7973-2, hsa-mir-7974, hsa-mir-7976, hsa-mir-8055, hsa-mir-8057, hsa-mir-8059, hsa-mir-8061, hsa-mir-8066, hsa-mir-8067, hsa-mir-8072, hsa-mir-8074, hsa-mir-8075, hsa-mir-8077, hsa-mir-8078, hsa-mir-8085, hsa-mir-8086, hsa-mir-8089, hsa-mir-877, hsa-mir-9-1, hsa-mir-9-2, hsa-mir-9-3, hsa-mir-922,
hsa-mir-92a-1, hsa-mir-92b, hsa-mir-93, hsa-mir-933, hsa-mir-937, hsa-mir-938, hsa-mir-939, hsa-mir-940, hsa-mir-941-1, hsa-mir-941-2, hsa-mir-941-3, hsa-mir-941-4, hsa-mir-941-5, hsa-mir-942, hsa-mir-943, hsa-mir-95, hsa-mir-98, hsa-mir-9898, hsa-mir-9902-1, hsa-mir-9902-2, hsa-mir-99a, hsa-mir-99b
